# PROPIDIUM

Organism: Homo sapiens
Source: DSigDB
Evidence: text mining of abstracts

Genes named with it (161):
- TNFRSF10B: PMID 23644112, 23644112, 21308719, 21152878, 21152878, 22044796
- CD44: PMID 22628214, 23608489, 22410125, 24257550, 24257075
- PTK2B: PMID 23805040, 23710615, 21565140, 22065940, 21371463, 23441106
- STAT3: PMID 24036260, 22408571, 19892935, 20576164, 24299604, 21576963
- FGF13: PMID 21214312, 22057413, 20458694, 23086486, 20661901, 21382957
- BCL2: PMID 21910070, 21364649, 20974632, 20212261, 22191212, 21211536
- SETD2 (SET domain containing 2, histone lysine methyltransferase): PMID 24083758, 24599264, 21944582, 23589036, 22399605, 21386837
- GINS1: PMID 21147614, 20205514, 23129783, 24105476, 24105476, 22366652
- PPARG (peroxisome proliferator activated receptor gamma): PMID 24400443, 22873050, 24599264, 21944582, 24716952, 19932581
- STAT1: PMID 22919516, 22435755, 21984578, 20339095, 23845085
- CFB: PMID 23579687, 23953289, 23891385, 21794202, 24979405
- CASP3: PMID 20403385, 21910070, 22994388, 24130754, 21328015, 20974632
- CYLD: PMID 22821430, 24474239, 23273756, 20680677, 21785623, 20178378
- BCL2L1: PMID 22901157, 24451128, 21429547, 22490358, 22487517, 20817519
- POTEF: PMID 21563467, 24354650, 20842951, 24846135, 23481060, 21571105
- TSC1: PMID 22021909, 24531877, 23322324, 21795858, 22613095, 24191888
- PARP2: PMID 22459330, 23602369, 23704899, 23802572, 22465729, 20678483
- TUBE1: PMID 23085295, 24447339, 21501588, 22266726, 22842515
- WDTC1: PMID 20155390, 23242602, 20346344, 20478545, 22747580
- CA3: PMID 24244213, 21849914, 21934697, 21259049, 20226231, 20377305
- CDK4: PMID 20136436, 25080901, 24105880, 20478545, 22012578, 19932581
- NFKB2: PMID 21214383, 22873050, 20494139, 21749910, 23684559, 20680677
- IRF6: PMID 21286704, 24122998, 23967115, 22360610, 24305787, 22837859
- RUNX2: PMID 22136426, 20589837, 20589837, 20232074, 22115820, 21677839
- LTF: PMID 22663181, 20195887, 23026014, 23333340, 20494139, 20222924
- EGF (epidermal growth factor): PMID 21108930, 25053992, 24467708, 22035891, 20039326, 22314897
- TRAF3: PMID 23237481, 25020666, 20458997, 23614636, 21621464
- MPP2: PMID 23328667, 22972029, 22069265, 22111038, 22447287, 22447287
- CASP7 (caspase 7): PMID 23579271, 24840134, 24336075, 22311047, 22163265, 23509778
- MYC: PMID 21094167, 23311397, 20150224, 23460500, 19541726, 22384858
- ATP8A2: PMID 21691793, 24176169, 22941072, 23427940, 23354719, 22295078
- MPRIP: PMID 21763280, 23914757, 23914757, 23744355, 23374330, 23374330
- PHETA1: PMID 20598228, 20576164, 24243223, 20339095, 23681423, 23084761
- IFNA1: PMID 22919516, 21190939, 21984578, 24840622, 22747600
- MMP2: PMID 22392501, 19780649, 23229441, 23229441, 21734530, 23534468
- LDHA: PMID 23222638, 24354851, 20212261, 23892189, 21479951, 21666433
- POLD4: PMID 23805040, 22977709, 24416064, 23850994, 20002897, 21623570
- TLR4 (toll like receptor 4): PMID 20444928, 23839527, 23913246, 23913246, 24214856, 24214856
- STXBP1: PMID 20802407, 21259049, 22203610, 22203610, 22842515
- GPX1: PMID 23302532, 23583301, 22205582, 22225691, 23221079, 20444928
- CCL4L2: PMID 23997019, 21749910, 24126464, 20571735, 23238646, 22035891
- FASLG: PMID 20383341, 25022618, 23129783, 21399655, 23681423, 20146252
- ELF3: PMID 23264087, 23229441, 22970166, 22080895, 20514466, 23460500
- ACKR5: PMID 20132156, 20002897, 23997019, 23533582, 23543448, 25059568
- CD4: PMID 22621248, 24618260, 23263793, 24503338, 24214631
- IGFBP1: PMID 23261945, 20458694, 24063161, 21794202, 25053992
- DDR2: PMID 21029115, 24649406, 22642494, 20140743, 23054633, 22258922
- ABHD14B: PMID 22297617, 22447287, 22366652, 23064420, 24679699, 21790550
- PRDX2: PMID 22537845, 20654718, 22931138, 23347013, 22135909, 22425810
- GJA1: PMID 21600880, 20452621, 20452621, 23280693, 24262135, 22226139
- EREG: PMID 19555348, 21645039, 22553917, 23261941, 24496749, 21978374
- BECN1: PMID 22338153, 23889520, 21463664, 22360610, 24466346, 23737395
- F3 (coagulation factor III, tissue factor): PMID 25041794, 24566283, 20082687, 22326437, 20222924, 21458846
- AATF: PMID 23062825, 23062825, 23062825, 24389509, 20545360, 20545360
- APP: PMID 21463664, 20653046, 20167211, 22334036, 24695574, 24743710
- P2RY2: PMID 21865290, 21453436, 21453436, 21794079, 23828651, 22747580
- ISYNA1: PMID 19894064, 23928261, 21749910, 22842735, 23134577, 22340174
- AURKB: PMID 22387410, 20429655, 20175221, 22045866, 20070884, 21997316
- PRRT2: PMID 23086991, 24447339, 22166648, 23733107, 20971848, 20151195
- MCL1: PMID 24451128, 20150631, 22970166, 22490358, 24216166, 22146623
- SNRPN: PMID 19196247, 20708296, 23589036, 24715059, 23146775
- ABCG2 (ATP binding cassette subfamily G member 2 (JR blood group)): PMID 23280693, 20538997, 24079254, 21591727, 24460272, 21833476
- NFKB1: PMID 23091892, 20040371, 20070884, 20664957, 20523344, 20346213
- SCARNA5: PMID 22729350, 23467938, 23728220, 21795858, 19603143, 24130787
- PGP: PMID 24696155, 24332010, 20868468, 20975265, 20422386, 22287017
- PAX3: PMID 20571956, 21538425, 23369935, 22018604, 25080901, 22381105
- ONECUT2: PMID 20817519, 22135909, 22425810, 21619449, 23829777
- CDH2: PMID 23163347, 24663399, 22460856, 22613095, 22613095, 22613095
- PANX1: PMID 21606493, 24269631, 21794079, 24531690, 21618533, 24733048
- IL2: PMID 21628515, 21628515, 23942005, 21911248, 22472122, 22472122
- TACR2: PMID 21988653, 23549077, 22040278, 24646644, 23114781, 22404248
- CDC25C (cell division cycle 25C): PMID 21376032, 23967052, 20673999, 20354138, 22486746, 22834967
- CCNB1: PMID 20423495, 22552829, 23967052, 20037601, 23928293, 24118195
- NSG1: PMID 23013131, 20571956, 20188744, 21709443, 23740615, 22977709
- TIMM8A: PMID 21898239, 22430367, 20213098, 22559967, 21228884, 24108671
- ERC2: PMID 20233208, 21738275, 21219955, 21219955, 24498160
- CXXC1: PMID 24927346, 20450360, 21329817, 22115820, 22090358
- CDK1: PMID 21376032, 22864748, 20673999, 24118195, 22173496, 20354138
- SYBU: PMID 24299956, 21259049, 24695574, 21935420, 24176849
- OPTN: PMID 23576913, 21535239, 21535239, 21167927, 21167927, 20150224
- EPHB2: PMID 22494498, 21978084, 22295510, 21530647, 23805040, 24531877
- DUSP8: PMID 20654718, 22457805, 20002897, 23681423, 24361401
- IL10 (interleukin 10): PMID 22333248, 23464375, 22099754, 21911248, 20680520, 20178456
- CD86: PMID 20238277, 21321363, 22020493, 21360015, 22199280, 21687510
- CASP8: PMID 20974632, 24068862, 23325645, 22459330, 24561153, 20372860
- ACSM3: PMID 22392894, 21518486, 21518486, 20222924, 20222924
- TNFSF10: PMID 22528215, 24344650, 23644112, 21108930, 22528226, 24692724
- CDK2: PMID 23037896, 21061467, 23098467, 25080901, 23509778, 23425217
- ERBB2: PMID 21659924, 24278212, 22293713, 22613095, 20594254, 20594254
- ASPA: PMID 20426785, 23737395, 23555162, 24253565, 23850806, 20434451
- HSPA5: PMID 21970967, 22901157, 22972029, 22281495, 21775096, 22699051
- GLI2 (GLI family zinc finger 2): PMID 23330095, 22108609, 22108609, 22729194, 24344650, 24798287
- HEBP1 (heme binding protein 1): PMID 24507416, 20512470, 21530647, 23311871, 20040371, 22163265
- PLXNA3: PMID 20733374, 23933810, 23515568, 22099754, 24646634, 20797351
- MMP9: PMID 21115886, 23740615, 21734530, 23534468, 23534468, 23322324
- CEBPZ: PMID 22972029, 23356852, 22322845, 24286417, 22093624, 22266985
- XIAP: PMID 23085058, 24176845, 23475487, 24289635, 22528226, 21725610
- RIPK1: PMID 21763280, 22556413, 24619237, 23084711, 22800185, 21069267
- GFAP: PMID 21789209, 22579654, 21726582, 21034558, 24383076, 23182946
- TLR9: PMID 21398612, 20339095, 20339095, 25020396, 25020396, 25020396
- DECR1: PMID 21940394, 25068311, 20153346, 24300339, 22302021, 22688575
- AIFM1: PMID 20708296, 20872120, 20346344, 21152873, 22148415
- INS: PMID 20692419, 22297440, 22099772, 20807014, 23817295, 21693283
- CD34: PMID 19919556, 24660112, 24551815, 21614864, 20458997, 21595920
- BAX: PMID 20974632, 20150631, 21620685, 21984578, 24718323, 22761954
- IL24: PMID 21362238, 21362238, 24042845, 24123013, 24444642, 19910452
- ENDOG: PMID 20708296, 23825076, 22982049, 24549171, 21152873, 21126053
- CYCS: PMID 20426968, 22994388, 21091652, 21340437, 23328667, 21699544
- FOXO3 (forkhead box O3): PMID 24806432, 22761954, 22761954, 22923157, 23064420, 24247909
- ROS1: PMID 19942382, 19883935, 22905588, 21385597, 23939043, 23951006
- TJP1: PMID 20173357, 22836959, 24718713, 20109100, 22808170
- VIM: PMID 22836959, 23665254, 23481060, 24663399, 22885153, 24523904
- SPARC: PMID 20233208, 21738275, 23907512, 20461150, 19995598, 22237475
- IL6: PMID 23464375, 21360015, 24122998, 24122998, 20379016, 23967115
- AGT: PMID 23893516, 23030315, 24286417, 21078785, 21078785
- CDKN2A: PMID 23602369, 19196247, 19196247, 20188744, 22977709, 22429346
- KDR (kinase insert domain receptor): PMID 21519633, 24618407, 24618407, 24618407, 23826635, 21533119
- IL27: PMID 20848786, 22383738, 23421940, 23421940, 24489291, 24489291
- SLC7A1: PMID 23222638, 22205582, 22225691, 19032433, 19834132, 20797351
- MAP3K1: PMID 22314915, 23418614, 22311047, 23111283, 23637826, 22747600
- RBP3: PMID 24330704, 23404367, 23628508, 24406621, 20359855
- CSPG4: PMID 21328015, 24356285, 21214312, 22829705, 20695376, 23230673
- PAK3: PMID 20680677, 23509778, 20680269, 25057921, 24679699, 21790550
- SLC25A16: PMID 21451947, 22108718, 25020830, 24910034, 20178378
- SELL: PMID 21641039, 20730605, 23608489, 23608489, 24609058, 24727794
- VEGFA: PMID 24338641, 21519633, 24356285, 22219629, 21094167, 22057413
- ATF6: PMID 23356852, 23356852, 23761079, 23533616, 23533616
- MAP1LC3A: PMID 22338153, 20980814, 20883817, 21972018, 21463664, 20426785
- HSPA4 (heat shock protein family A (Hsp70) member 4): PMID 23049238, 22980572, 24078383, 20858083, 24405548, 22163265
- EGFR: PMID 20815276, 23693078, 21659924, 21934682, 24666676, 19886911
- CEACAM1: PMID 19596502, 22136426, 23070478, 20450360, 19189384, 22115820
- DNTT: PMID 21453012, 20400115, 24528647, 23982457, 23179932, 24675061
- DIABLO: PMID 23065354, 22297752, 20346344, 20174833, 22528226
- PCNA: PMID 22808005, 23229441, 19903799, 24105880, 21550078, 23928293
- H2AX: PMID 23898228, 23602369, 22691365, 23576601, 22342518, 23967052
- PLA2G4A: PMID 24457011, 22135909, 22425810, 23161148, 21410406
- TAOK1: PMID 21211536, 21224539, 21617754, 23085058, 23595304, 20494139
- JAG1: PMID 21663531, 20571956, 21669168, 23850994, 24859092, 20811676
- MTOR: PMID 22064271, 20883817, 21934697, 24840134, 21803735, 21997316
- RHO: PMID 22515697, 22515697, 20564539, 21934187, 23584211, 22322280
- ABCA1: PMID 22314915, 21621522, 23041257, 21234586, 23182946, 23418614
- HSPB2: PMID 23330095, 20220335, 20858083, 20382860, 23684559
- SLC25A20 (solute carrier family 25 member 20): PMID 24244213, 20942591, 24338641, 23680460, 20007452, 20233208
- TRAPPC9: PMID 22544277, 22375797, 20082761, 19780649, 20109100, 20843432
- TNF: PMID 22297440, 24068862, 23464375, 23013131, 23942005, 20205514
- NUP62: PMID 21463664, 23000135, 24466346, 22710878, 24122153, 22517429
- IL4: PMID 21087095, 21911248, 20861832, 20861832, 21162100, 20680677
- CBX8: PMID 21042419, 22447826, 22363447, 22226139, 24082436, 21308721
- CDT1: PMID 23098168, 23098168, 22352391, 22352391, 24718713, 20563579
- HMOX1: PMID 24507416, 21530647, 23221079, 23221079, 20673999, 20819606
- MAPK8: PMID 22435755, 23054684, 21399655, 21984578, 23715767, 24971582
- GCG (glucagon): PMID 22267247, 20848786, 24145669, 24145669, 21099312, 21099312
- MAPK3: PMID 20338184, 21340437, 20007452, 22314915, 22392894, 22295510
- ACHE: PMID 21411323, 24738476, 22064271, 22814970, 23515568, 21397996
- HK1: PMID 21104367, 22314823, 22314823, 23533616, 24451478
- RNASEH2A: PMID 24358142, 19995598, 23805040, 21234586, 23595304, 22435755
- IDE: PMID 23825920, 21231855, 24614136, 21565140, 21643720, 21643720
- TP53: PMID 21429338, 24880989, 20447059, 21598043, 24806432, 23165942
- ESR1: PMID 23163347, 23405170, 24810565, 24660610, 24486302, 23145928
- SOD1: PMID 23624273, 24306148, 20557321, 22316545, 24048440, 22985636
- CASP9: PMID 24068862, 23597099, 20734109, 20473323, 20067467, 23863920
